Gene set: pax4
Organism: Homo sapiens
Source: Harmonizome dataset GeneRIF Biological Term Annotations
Set type: biological term
Association: gene-biological term associations from literature-supported statements describing functions of genes
Measurement: association by literature curation
paired box 4. This gene is a member of the paired box (PAX) family of transcription factors. Members of this gene family typically contain a paired box domain, an octapeptide, and a paired-type homeodomain. These genes play critical roles during fetal development and cancer growth. The paired box 4 gene is involved in pancreatic islet development and mouse studies have demonstrated a role for this gene in differentiation of insulin-producing beta cells. [provided by RefSeq, Jul 2008] (NCBI Entrez Gene Database, 5078)

Genes (5):
- REST (RE1 silencing transcription factor)
- IRS1 (insulin receptor substrate 1)
- PAX4 (paired box 4)
- MAFA (MAF bZIP transcription factor A)
- TCF3 (transcription factor 3)
